# cellular response to BMP stimulus (GO:0071773)

Organism: Mus musculus
Source: miEAA, GO Annotations indirect mature

microRNAs (89):
mmu-let-7b-5p, mmu-miR-106a-5p, mmu-miR-106b-5p, mmu-miR-1194, mmu-miR-1195, mmu-miR-1199-5p, mmu-miR-122-5p, mmu-miR-124-3p, mmu-miR-1264-3p, mmu-miR-129-5p, mmu-miR-133a-3p, mmu-miR-135a-5p, mmu-miR-141-3p, mmu-miR-149-5p, mmu-miR-15a-5p, mmu-miR-17-5p, mmu-miR-181a-5p, mmu-miR-1894-5p, mmu-miR-1897-5p, mmu-miR-1912-3p, mmu-miR-1928, mmu-miR-199a-3p, mmu-miR-1b-5p, mmu-miR-200a-3p, mmu-miR-200c-3p,
mmu-miR-201-5p, mmu-miR-204-5p, mmu-miR-20a-5p, mmu-miR-211-5p, mmu-miR-221-3p, mmu-miR-222-3p, mmu-miR-223-3p, mmu-miR-23a-3p, mmu-miR-23b-3p, mmu-miR-24-2-5p, mmu-miR-24-3p, mmu-miR-26a-5p, mmu-miR-27a-3p, mmu-miR-27b-3p, mmu-miR-2861, mmu-miR-298-5p, mmu-miR-29a-3p, mmu-miR-29b-3p, mmu-miR-301b-3p, mmu-miR-3072-3p, mmu-miR-3082-3p, mmu-miR-3089-5p, mmu-miR-30a-5p, mmu-miR-30c-5p, mmu-miR-324-3p,
mmu-miR-329-3p, mmu-miR-338-3p, mmu-miR-340-5p, mmu-miR-344d-3p, mmu-miR-344e-3p, mmu-miR-34b-5p, mmu-miR-34c-5p, mmu-miR-362-3p, mmu-miR-362-5p, mmu-miR-370-3p, mmu-miR-376c-3p, mmu-miR-378b, mmu-miR-3971, mmu-miR-410-3p, mmu-miR-455-3p, mmu-miR-466b-3p, mmu-miR-466c-3p, mmu-miR-466m-3p, mmu-miR-466o-3p, mmu-miR-466p-3p, mmu-miR-467g, mmu-miR-501-5p, mmu-miR-503-5p, mmu-miR-5046, mmu-miR-5098,
mmu-miR-5101, mmu-miR-511-3p, mmu-miR-541-5p, mmu-miR-598-3p, mmu-miR-665-3p, mmu-miR-687, mmu-miR-709, mmu-miR-743a-3p, mmu-miR-743b-3p, mmu-miR-758-3p, mmu-miR-7b-5p, mmu-miR-804, mmu-miR-9-5p, mmu-miR-93-5p
